Acidianus ambivalens: curated Gene Ontology annotations
Source: UniProt-GOA
Evidence codes: EXP inferred from experiment; IDA direct assay; NAS non-traceable author statement

cell surface (cellular component, GO:0009986)
- tth1 (Tetrathionate hydrolase): located in, EXP PMID:21747790

membrane (cellular component, GO:0016020)
- doxA (Thiosulfate dehydrogenase [quinone] small subunit): located in, IDA PMID:15306018
- sqr (Sulfide-quinone reductase): located in, NAS PMID:19438211
- doxD (Thiosulfate dehydrogenase [quinone] large subunit): located in, IDA PMID:15306018

oxidoreductase complex (cellular component, GO:1990204)
- doxA: part of, IDA PMID:15306018
- doxD: part of, IDA PMID:15306018

sulfide:quinone oxidoreductase activity (molecular function, GO:0070224)
- sqr: enables, EXP PMID:19438211

thiosulfate dehydrogenase (quinone) activity (molecular function, GO:0043831)
- doxA: contributes to, IDA PMID:15306018
- doxD: contributes to, IDA PMID:15306018
